PMC3366440 F1
Homo sapiens, Enrichr library PFOCR Pathways 2023

Study: PMC3366440
Set type: genes read from a pathway figure of a published paper
Resource: https://pfocr.wikipathways.org/

Genes (9):
IL21, IL17A, IL22B, STAT3, IL22, FOXP3, LTA, CD4, IL17F
